PD092684
Homo sapiens, Probes & Drugs

Targets (4):
- HRH3 (histamine receptor H3): biochemical pActivity 8.1
- SLC6A2 (solute carrier family 6 member 2): cellular pActivity 6.93
- SLC6A3 (solute carrier family 6 member 3): cellular pActivity 7.34
- SLC6A4 (solute carrier family 6 member 4): biochemical pActivity 8.38
